Organism: Canis lupus familiaris
Source: Gene Ontology annotations
Aspect: cellular component
Evidence codes: IEA electronic annotation

Genes annotated directly: part of, IEA (6):
CLTC, EPS15L1, EPS15, CLTB, CLTA, CLTCL1

Further genes annotated to more specific terms (7):
AP2A1, AP2A2, AP2B1, AP2M1, SLC18A3, STON1, TBC1D5

GO term: clathrin coat of coated pit
The coat found on coated pits and the coated vesicles derived from coated pits; comprises clathrin and the AP-2 adaptor complex.
Identifier: GO:0030132
Parent terms: is a clathrin coat; is a plasma membrane protein complex; part of clathrin-coated pit
Child terms with annotated genes: AP-2 adaptor complex (7)
